Metaphyseal chondromatosis with D-2-hydroxyglutaric aciduria
Homo sapiens, Orphanet rare diseases and associated genes

Metaphyseal chondromatosis with D-2-hydroxyglutaric aciduria is an extremely rare genetic disorder characterized by the unique association of enchondromatosis with D-2 hydroxyglutaric aciduria. Clinical features include enchondromatosis (with short stature, severe metaphyseal dysplasia and mild vertebral involvement), elevated levels of urinary 2-hydroxyglutaric acid and mild developmental delay.

Identifier: ORPHA:99646
Parent terms: is a Primary bone dysplasia with disorganized development of skeletal components

Associated genes (1):
- IDH1 (isocitrate dehydrogenase (NADP(+)) 1): disease-causing somatic mutation(s), PMID:22025298
